Cell type: Red cells, Heart
Species: Mus musculus
Database: singleCellBase
Subtypes: Red blood cells
Papers: Single cell expression analysis reveals anatomical and cell cycle-dependent transcriptional shifts during heart development | PRMT1-p53 Pathway Controls Epicardial EMT and Invasion
Tissue: Heart

Markers, PMID 31142541 (1):
Hemgn

Markers, PMID 32521264 (1):
- Hba-a1 (hemoglobin alpha, adult chain 1)
